MP_RETROESOPHAGEAL_LEFT_SUBCLAVIAN_ARTERY
Mus musculus, MSigDB 2026.2.Mm, Mammalian Phenotype Ontology

the left subclavian artery arises from the descending portion of the aortic arch, crossing over to the left upper extremity behind the esophagus

Exact source: MP:0013952

Members (7):
Rpgrip1l, Tulp4, 4933434E20Rik, Dhx35, Polb, Chtop, Morc2a
